primary autosomal recessive microcephaly 15
Homo sapiens, Alliance of Genome Resources disease annotations

A primary autosomal recessive microcephaly characterized by impaired intellectual development with poor speech, progressive microcephaly, and appendicular spasticity that has material basis in homozygous or compound heterozygous mutation in the MFSD2A gene on chromosome 1p34.

Identifier: DOID:0070277
Synonyms: MCPH15; MFSD2A-RELATED CONDITION; NEDMISBA; neurodevelopmental disorder with progressive microcephaly, spasticity, and brain imaging abnormalities
Parent terms: is a autosomal recessive primary microcephaly
Evidence codes: IAGP association of genotype and phenotype

Associated genes (1):
- MFSD2A (MFSD2 lysolipid transporter A, lysophospholipid): implicated, IAGP
